# AC016700.5

Organism: Homo sapiens
Source: miEAA, NPInter precursor

microRNAs (3):
hsa-mir-181c, hsa-mir-181d, hsa-mir-30c-1
